Organism: Homo sapiens
Source: Human Phenotype Ontology gene annotations

Genes with this phenotype in their diseases (19):
- HOGA1 (4-hydroxy-2-oxoglutarate aldolase 1): Primary hyperoxaluria type 3 (ORPHA:93600, very frequent)
- RTN2 (reticulon 2): hereditary spastic paraplegia 12 (OMIM:604805, 1/3)
- AGXT (alanine--glyoxylate aminotransferase): Primary hyperoxaluria type 1 (ORPHA:93598, frequent)
- HPRT1 (hypoxanthine phosphoribosyltransferase 1): Hypoxanthine guanine phosphoribosyltransferase partial deficiency (ORPHA:79233, occasional)
- WFS1 (wolframin ER transmembrane glycoprotein): Wolfram syndrome (ORPHA:3463, frequent)
- BNC2 (basonuclin zinc finger protein 2): Posterior urethral valve (ORPHA:93110, very rare)
- APRT (adenine phosphoribosyltransferase): Adenine phosphoribosyltransferase deficiency (ORPHA:976, frequent)
- GPR101 (G protein-coupled receptor 101): Acromegaly (ORPHA:963, occasional)
- LAMB3 (laminin subunit beta 3): Severe generalized junctional epidermolysis bullosa (ORPHA:79404, occasional)
- SPART (spartin): Autosomal recessive spastic paraplegia type 20 (ORPHA:101000, frequent)
- HLA-B (major histocompatibility complex, class I, B): Stevens-Johnson syndrome (ORPHA:36426, occasional)
- CARMIL2 (capping protein regulator and myosin 1 linker 2): severe combined immunodeficiency due to CARMIL2 deficiency (OMIM:618131, 2/4)
- ALMS1 (ALMS1 centrosome and basal body associated protein): Alström syndrome (ORPHA:64, occasional)
- IKZF1 (IKAROS family zinc finger 1): Stevens-Johnson syndrome (ORPHA:36426, occasional)
- LAMA3 (laminin subunit alpha 3): Severe generalized junctional epidermolysis bullosa (ORPHA:79404, occasional)
- HMBS (hydroxymethylbilane synthase): acute intermittent porphyria (autosomal dominant) (OMIM:176000); Acute intermittent porphyria (ORPHA:79276, very rare)
- AIP (AHR interacting HSP90 co-chaperone): Acromegaly (ORPHA:963, occasional)
- LAMC2 (laminin subunit gamma 2): Severe generalized junctional epidermolysis bullosa (ORPHA:79404, occasional)
- CISD2 (CDGSH iron sulfur domain 2): Wolfram syndrome (ORPHA:3463, frequent)

Phenotype: Dysuria
Painful or difficult urination.
Identifier: HP:0100518
Synonyms: Painful or difficult urination
Parent terms: is a Functional abnormality of the bladder
